Organism: Homo sapiens
Source: KEA3, GTEx.coexp library
Content: genes co-expressed with the kinase across GTEx samples

Co-expressed genes (300):
ACIN1, ADAT2, ADNP, AFF1, AFF4, AHSA2P, AKAP17A, AKAP8, AKAP9, ALG13, ANAPC4, ANKHD1, ANKRA2, ANKRD10, ANKRD49, ARGLU1, ARID1A, ARID1B, ASXL1, ATAD2B, BAZ2A, BCLAF1, BDP1, BIRC6, BTAF1,
BTBD7, CAPN7, CCAR1, CCDC14, CCNL2, CCNT2, CD46, CDK13, CENPC, CEP44, CEP95, CGGBP1, CHD2, CHD6, CHD9, CLK1, CLK2, COG3, CPSF6, CREBZF, CTDSP2, CTDSPL2, CTPS2, DCAF16, DCAF17,
DDX17, DDX23, DDX39B, DDX42, DDX46, DDX5, DDX55, DEK, DENND4C, DHX15, DHX38, DICER1, DIDO1, DMTF1, DVL3, E2F5, EIF2B1, EIF3E, EIF4B, ELK4, ERCC5, ETAA1, FAM111A, FAM76B, FHIP2B,
FNBP4, FUBP1, GATAD1, GCN1, GOLGB1, GON4L, GTF3C2, HAUS3, HNRNPA1, HNRNPA3, HNRNPD, HNRNPDL, HNRNPH1, HNRNPH3, HP1BP3, ICE2, IKBKB, ILF3, INO80D, KDM5C, KHDC4, KHNYN, KMT2D, KMT2E, KRIT1,
LATS1, LENG8, LRIG2, LRIG3, LSM8, LUC7L2, MAML1, MARCHF6, MCM3AP, MDM4, MED12, MED23, METTL17, METTL3, MFSD8, MON2, MSANTD2, MTR, MTX3, MYSM1, N4BP2L2, NCBP3, NEMP1, NFAT5, NFATC2IP,
NIPBL, NKTR, NOL8, NOM1, NONO, NPHP3, NSMCE4A, NUMA1, NUP160, NUP43, NUP54, ODF2L, OFD1, OGT, PAN3, PAXBP1, PBRM1, PCF11, PCGF3, PDCD6IP, PDS5A, PEX1, PHC3, PHF3, PHIP,
PI4KB, PIGG, PIGL, PKN2, PNISR, PNN, POM121, PPIG, PPP4R3A, PPP6R3, PPWD1, PRPF3, PRPF38B, PRPF39, PRPF40A, PRRC2C, PSMA3-AS1, PTAR1, PTBP1, PUM2, QSER1, RACK1, RBAK, RBM25, RBM26,
RBM33, RBM39, RBM5, RBMX, REV1, RNPC3, RPL10A, RPL11, RPL14, RPL17, RPL22, RPL23, RPL26, RPL34, RPL35A, RPL5, RPL6, RPL7, RPS15A, RPS24, RPS27A, RPS3A, RSRC2, RYK, SCAF8,
SDHAP1, SENP6, SENP7, SETD2, SETD5, SF3B1, SFPQ, SH3BP5-AS1, SHPRH, SLC25A36, SLTM, SMAD4, SMAD5, SMARCAD1, SMC5, SNRNP200, SON, SPEN, SPICE1, SRCAP, SREK1, SRRM1, SRRM2, SRSF1, SRSF11,
SRSF2, SRSF4, SRSF5, SRSF6, SRSF7, SUN1, SYNCRIP, TAF1, TAF1C, TARDBP, TAS2R5, TASOR2, TCERG1, TENT2, TEP1, THOC2, THUMPD1, TIA1, TIAL1, TMEM147-AS1, TMEM161B, TRMT13, TRPM7, TTC14, TTC17,
TUG1, U2SURP, UBE2G2, UBE2Q2P1, UBXN4, UHRF2, VPS13C, VPS36, VPS54, WDR11, WDR27, WDR33, WDR75, XRN1, YTHDC1, YTHDC2, ZBED5, ZBTB1, ZBTB26, ZC3H11A, ZCCHC8, ZFC3H1, ZFP62, ZKSCAN8, ZMYM1,
ZMYM6, ZNF12, ZNF207, ZNF224, ZNF266, ZNF3, ZNF300, ZNF343, ZNF345, ZNF354B, ZNF384, ZNF397, ZNF514, ZNF550, ZNF558, ZNF600, ZNF655, ZNF662, ZNF678, ZNF700, ZNF75D, ZNF783, ZNF791, ZNF841, ZRANB2

Kinase: PRPF4B (pre-mRNA processing factor kinase PRP4K)
